Organism: Homo sapiens
Source: Enrichr library Virus-Host PPI P-HIPSTer 2020
Set type: human proteins that interact, or are predicted to interact, with a virus or viral protein
Resource: http://phipster.org/

Genes (32):
ACTN1 ALB APP BAG3 BRCA1 CD8A CDK2 CTNNB1 CUL1 CUL3 EGFR ESR1 GRB2 HBM HSPA4 KDM1A NPM1 PLS3 POU2F1 SFN SKP1 SUMO2 TAP2 TERF2 TP53
UBC VCP YWHAB YWHAG YWHAH YWHAQ YWHAZ

Set: Human rhinovirus B92 3D
